Organism: Homo sapiens
Source: Rat Genome Database disease ontology annotations
Evidence codes: IAGP association of genotype and phenotype

Genes annotated directly (1):
- ATP13A2 (ATPase cation transporting 13A2): IAGP from ClinVar; IAGP from OMIM; IAGP from ClinVar PMID:16199547; 10 more

Disease: hereditary spastic paraplegia 78
A hereditary spastic paraplegia characterized predominantly by spasticity and muscle weakness of the lower limbs that has material basis in homozygous or compound heterozygous mutation in the ATP13A2 gene on chromosome 1p36.13.
Identifier: DOID:0112348
Synonyms: AUTOSOMAL RECESSIVE SPASTIC PARAPLEGIA TYPE 78; spastic paraplegia 78 autosomal recessive; SPG78
Parent terms: is a autosomal recessive disease; is a hereditary spastic paraplegia
